Organism: Homo sapiens
Source: miEAA, miRTarBase mature

microRNAs (1):
hsa-miR-335-5p

microRNA set: VIP
